mantle zone of THyB-V
Mus musculus, Enrichr library Allen Brain Atlas

Set type: genes expressed above or below the brain average in a brain structure
Resource: http://www.brain-map.org/

Up-regulated or higher (301):
Aadac, Abca13, Abcg2, Accs, Acer3, Acoxl, Adgrv1, Adi1, Afm, Agrp, Aimp2, Akr1b10, Aldh1l2, Aldh2, Alppl2, APOBEC3B, Arg1, Arhgap22, Arl6, Asb4, Atf3, B3gat2, Baiap2l1, Baz2b, Bcl2l10,
Bik, Birc5, Bsx, Btn1a1, C10ORF128, C19ORF43, C19ORF47, C2, C2ORF57, C2ORF68, C3ORF52, C6ORF211, Calcr, Calcrl, CALML5, Calr3, Cartpt, Cav1, Ccn4, Ccnb1, Cd5l, Cd86, Cdk20, Cenpo, Chpt1,
Chrdl1, Chrm5, Chst7, Clcc1, Clec12a, Cln3, Cnn1, Col5a2, Cpa5, Crabp2, Cst7, Ctxn2, Cul7, Cxcr1, Cpn1, Cyp26a1, CYP4F22, D2hgdh, Dapk2, Dcbld1, Degs2, Derl2, Dlx1, Dmwd, Dna2,
Dnajc16, Dnase1, Dnase1l3, Dock7, Dpm3, Dtl, Dusp19, Dusp29, E2f3, Eaf2, Edn2, Egf, Egfl7, Eml6, Emp3, Enkur, Eno4, Epgn, Ephb4, Ermap, Esr1, F3, Fam76b, Fars2, Fastkd5,
Fbln1, Fbxo8, Fcer1g, Fezf1, Fgfr3, Foxb1, Frem1, Frg1, Fzd5, G3bp1, Gabrq, Gast, Gba1, Ghrhr, Gls, Gna15, Gnas, Gpc4, Gpr156, Gpr174, Gpr22, Gpr35, Gpx3, Gpx7, Gramd4,
Grap2, Grn, Grtp1, Gucy2c, Gzmk, Haus4, Hdc, Hes7, Hfm1, Hhat, HIST1H2BI, Hook3, Hoxd10, Htr6, Hyal1, Ifitm3, Ikzf1, Il13ra1, Il17f, Il24, Il4, Il6ra, Impa2, Itln1, Katna1,
Kctd19, Kdm4b, Kif18a, Kif6, Krt14, Liph, Lmbr1l, Lmo1, LOC102723899, Lox, Lrrc42, Lrtm1, Lztfl1, Mael, Mafk, Magel2, Maob, Mat1a, Mctp1, Mep1a, Miox, Mkrn1, Mlc1, Mogat2, Morn3,
Mpg, Mpo, Msrb2, Mthfd2l, Mtmr10, Mybpc2, Myl12b, Myom3, Myoz1, Ngfr, Nhlh1, Nipsnap3a, Nlrx1, Npff, Nudcd2, Nup155, Nup43, Nupr1, Or1d2, Or4c3, P3h1, Pacrgl, Parvg, Pdia2, Pdilt,
Peli2, Pgm1, Plac1, Plekho2, Plxnc1, Pold2, Polr2c, Postn, Pou2af1, Prmt6, Psmg2, Pts, Pwp1, Rac2, Ralgps2, Rassf6, Rbm11, Recql5, Reg3g, Rfx7, Riok1, Ripk1, Rnase4, Rnase9, Rnf139,
Rnf170, Rnf38, Rpia, Rpl12, Rpl37, Rps6kb2, Rras2, Rsu1, Ryr3, S100a6, Sav1, Sdc4, Sec31b, Sectm1b, Sell, Sema4a, Serping1, Sft2d2, Shisa2, Shq1, Shroom1, Siglecl1, Sla2, Slamf9, Slc15a2,
Slc17a2, Slc18a2, Slc25a32, Slc35h1, Slc4a1, Slc5a11, Slc5a12, Slc5a2, Slc6a6, Slc7a7, Sox11, Spon2, Srms, Stat5b, Syce1, Synpo2l, Sytl4, Tapbpl, Tcea1, Tceal7, Tex101, Tgfbr1, Thbd, Tigd3, Timp1,
Tm9sf4, Tmem219, Tmem53, Tmprss11d, Tmub1, Tnfrsf11b, Tnxb, Top3a, Trim28, Trim56, Uhrf1, Unc119, Upp2, Vim, Vma22, Vwa1, Vwa3a, Wdr55, Wfdc1, Wif1, Zbp1, Zbtb11, Zcwpw1, Zfand2b, Zic5,
Zswim5

Down-regulated or lower (300):
Tra2a, Slc44a1, Adam20, Pex16, Smarca5, Sgcb, Oxr1, Art3, Nav2, Ccdc87, Ube4b, Supv3l1, Pias4, Lrrfip1, Tmem25, Cadm4, Cttnbp2nl, Ppp5c, Retreg3, Opa1, Klhl4, Asxl2, Klhl11, Tbk1, Extl2,
Gria3, Coxfa4, Naxd, Trim35, Sin3a, Rnmt, Mrps27, Letm1, Nfe2l1, Sh3bgrl3, Tshz1, Hspa9, C6ORF136, Hspe1, Lmtk2, C15ORF59, Ppt2, Iscu, Tpr, Atp2b2, Ptgfrn, Cox5a, Kctd3, Ppp4r4, Eno3,
Nceh1, Pwwp2a, Sox8, Fbxo7, Tmem26, Pomp, Nsrp1, Ubl7, C4ORF29, Rhob, Srm, Adamts16, Tbc1d5, Cldn17, Trappc3, Gtf3c6, Pdzd7, ZNF502, Mllt1, Rnf25, Slc6a17, Serpine2, Akap11, Prkcsh, Rab3gap2,
Mlst8, Mrpl17, Phyhipl, Il1rapl2, ZNF597, Dmxl2, CDK11A, Eloa, Tmem61, Sf3a3, C1galt1c1, Uhmk1, Clpp, Rassf3, Sra1, ZNF398, C6ORF222, ZNF23, Pnoc, Tank, Tmem98, Kcna1, Cct5, Steap2, Scn8a,
Vldlr, Camsap2, Relch, Usp31, Rab1a, Pptc7, C7ORF43, Asb13, Nipa1, Hps3, Spin1, Aldh5a1, Nrip3, Nup85, Capn5, Rnf220, Kcnab1, P2ry13, Klhdc10, Ppdpf, Hsp90aa1, Dync1h1, Slc15a5, Uqcr11, Nat9,
Frs2, Ccdc92, Pgp, Ipo8, Atp5mk, Pla2g4c, Fastk, RNF113A, C5ORF34, Atxn2, Kcna2, Ubqln4, Gga3, Zswim7, Cdc50b, Mrps26, Rtn3, Abcg1, Rad23a, Zfp329, Ubn1, Aig1, Hsd17b11, Bri3bp, Them4,
Gripap1, C19ORF52, Net1, Stk11, Bod1, Kcnj12, Higd2a, Hyou1, Cct3, Hspd1, Eif2b5, Smg1, Actr1b, Pink1, Rnf111, Vps25, Tmx4, Nckipsd, Sgf29, Ndufa10, Fkbp4, Plekhg3, Wdr5b, Golga1, Cox6a1,
Actr8, Hmx2, Neo1, Lin52, Atg3, Gspt1, Atad3a, Lrrc59, B4galt5, C1ORF131, Ssb, Stk38, Borcs8, Ndufa9, Ecscr, Praf2, Gak, C18ORF8, Nt5m, Virma, Psmd6, Smc3, Sack1d, Gadd45a, Sgsm3,
Slc35b4, Dld, Mcam, Stam, Pgk1, Flvcr2, Atp5mc3, Col18a1, Hpgds, Mtch1, Timm44, Snx10, Klhl17, Slc45a1, Vwc2l, Srpk1, Pitx1, Wee1, Ap1m1, Spop, Zfp385b, Fxr1, Cdk8, Dync2li1, Por,
Lars1, Slc25a25, Dnaja2, Tprg1l, Smchd1, Trappc8, Oxsr1, Paqr4, Sparcl1, Krt12, Hexim1, Atpaf1, Lypla1, Pigq, Arhgdib, Stim2, Svil, Map1lc3b, Dnm1l, Cplx1, Immt, Ube2c, Park7, Tmem106b, Slc7a4,
Nup188, Tesc, Ppp1r37, Luc7l2, Rp2, Tmcc1, Ckm, Brsk1, Dipk1b, Klf14, Tpd52l2, Sae1, Ripor1, Slc2a6, Pdhb, Rbp2, Ppib, Pdha1, Epas1, Tk2, Ufm1, Snrpd1, Sin3b, Irf2bp1, Afg3l2,
Gde1, Rsl1d1, Nefh, Serbp1, Wdr7, Rhot2, Nudt19, Nacc2, Gopc, Mrpl49, Abi1, Plxnb3, Mtg1, Zfp553, Ccdc124, Mob4, Dhx36, Cd164, Cnnm2, Ddx24, Neu1, Pla2g4e, Unkl, Ezh2, Tppp2
